substantia nigra development
Homo sapiens, Harmonizome dataset GO Biological Process Annotations 2015

The progression of the substantia nigra over time from its initial formation until its mature state. The substantia nigra is the layer of gray substance that separates the posterior parts of the cerebral peduncles (tegmentum mesencephali) from the anterior parts; it normally includes a posterior compact part with many pigmented cells (pars compacta) and an anterior reticular part whose cells contain little pigment (pars reticularis). (Gene Ontology, GO_0021762)

Link: http://amigo.geneontology.org/amigo/term/GO:0021762
Set type: biological process

Genes (41):
ACTB, ATP5PB, ATP5PF, BASP1, CASP5, CCDC14, CDC42, CKB, CNP, COX6B1, DYNLL1, FGF9, FGFR3, G6PD, GLUD1, GNB4, HSPA5, INA, LOC102724334, MAOB, MAPKAP1, MBP, NDRG2, NDUFS3, PADI2,
PLP1, POTEE, RAD1, RHOA, S100A1, SEC16A, SIRT2, SUDS3, SYNGR3, SYPL2, TTBK1, YWHAE, YWHAH, YWHAQ, ZNF148, ZNF430
